# PMC11053710__F2

Organism: Homo sapiens
Source: Harmonizome dataset PFOCR Pathway Figure Associations 2024
Set type: pathway
Association: protein-pathway associations extracted from figures in published literature
Measurement: association by literature curation

Cross-talk of Dyrk1B in signaling pathways in development and disease (Pathway Figure Optical Character Recognition, )

Genes (8):
KRAS, GLI2, MTOR, DYRK1B, PTCH1, GLI3, SMO, RLF

Study: PMC11053710
Link: https://pfocr.wikipathways.org/figures/PMC11053710__F2.html
